Organism: Homo sapiens
Source: Harmonizome dataset NURSA Protein-Protein Interactions
Set type: interacting protein
Association: protein-protein associations by co-occurrence of proteins in complexes recovered using IP-MS
Measurement: protein complex by immuno-precipitation followed by mass spectrometry

Genes (8):
JAKMIP3, MAP2K2, MAP2K1, DIAPH1, USP34, THEMIS, ARMC7, KIF13A

Set: VWA8
von Willebrand factor A domain containing 8.  (NCBI Entrez Gene Database, 23078)
Link: http://www.ncbi.nlm.nih.gov/gene/23078
